# lung epithelium development (GO:0060428)

Organism: Mus musculus
Source: miEAA, GO Annotations indirect mature

microRNAs (43):
mmu-let-7a-5p mmu-miR-10a-3p mmu-miR-1195 mmu-miR-1199-5p mmu-miR-126a-3p mmu-miR-126a-5p mmu-miR-129-1-3p mmu-miR-129-2-3p mmu-miR-134-5p mmu-miR-17-5p mmu-miR-181a-5p mmu-miR-181b-5p mmu-miR-185-5p mmu-miR-1912-3p mmu-miR-1943-5p mmu-miR-196a-5p mmu-miR-1970 mmu-miR-20a-5p mmu-miR-210-3p mmu-miR-2136 mmu-miR-27a-5p mmu-miR-301b-3p mmu-miR-3064-5p mmu-miR-3085-3p mmu-miR-3087-3p
mmu-miR-3089-5p mmu-miR-31-5p mmu-miR-33-5p mmu-miR-340-5p mmu-miR-344d-3p mmu-miR-344e-3p mmu-miR-3473a mmu-miR-380-3p mmu-miR-410-3p mmu-miR-425-5p mmu-miR-668-3p mmu-miR-669a-3-3p mmu-miR-669a-3p mmu-miR-669o-3p mmu-miR-7a-5p mmu-miR-7b-5p mmu-miR-882 mmu-miR-9-5p
